hsa-miR-873
Homo sapiens, Harmonizome dataset TargetScan Predicted Conserved microRNA Targets

microRNA 873. microRNAs (miRNAs) are short (20-24 nt) non-coding RNAs that are involved in post-transcriptional regulation of gene expression in multicellular organisms by affecting both the stability and translation of mRNAs. miRNAs are transcribed by RNA polymerase II as part of capped and polyadenylated primary transcripts (pri-miRNAs) that can be either protein-coding or non-coding. The primary transcript is cleaved by the Drosha ribonuclease III enzyme to produce an approximately 70-nt stem-loop precursor miRNA (pre-miRNA), which is further cleaved by the cytoplasmic Dicer ribonuclease to generate the mature miRNA and antisense miRNA star (miRNA*) products. The mature miRNA is incorporated into a RNA-induced silencing complex (RISC), which recognizes target mRNAs through imperfect base pairing with the miRNA and most commonly results in translational inhibition or destabilization of the target mRNA. The RefSeq represents the predicted microRNA stem-loop. [provided by RefSeq, Sep 2009] (NCBI Entrez Gene Database, 100126316)

Link: http://www.targetscan.org/cgi-bin/targetscan/vert_70/targetscan.cgi?mirg=hsa-miR-873
Set type: microRNA
Association: target gene-microRNA associations predicted using conserved miRNA seed sequences
Measurement: association by computational motif search

Genes (326):
PER3, AR, TUSC3, FOXK2, AFAP1L2, GPRASP1, TERF1, PXMP4, ARGLU1, IL2RG, COX6C, KRT20, THUMPD1, YAF2, EGLN3, TMEM87A, SCN3B, SMIM21, FAXC, NPTN, LIMCH1, SYN3, DPF2, E2F7, CDK12,
CXCL1, SNX27, CEMIP2, ZNF532, CELF2, DAZAP2, TLN2, SASH1, ELK1, ATP8B2, SPACA3, FHDC1, ZDHHC15, ZNF710, ZSWIM5, MAGEB1, PHF6, CDK16, CDKN1C, ADCY3, GXYLT1, ICE1, COL9A2, ZDHHC18, PSD3,
NETO1, ZC3HAV1, ASB8, PADI2, BMPR2, TRAPPC14, SRRM2, STRBP, CDKAL1, H3-3A, SLC2A10, CEBPG, RTN3, RAX, HR, FBXO22, ATP2B1, RGS17, TSHZ1, APPBP2, SMG6, YPEL2, CRIM1, PJA1, PSME3IP1,
PGK1, TACC2, JKAMP, CRYGD, PAN3, NLGN4X, MED9, GGACT, ERI1, SERTAD2, USP15, SPRY3, PAFAH1B2, BMP7, WDR6, ZNF346, ABAT, ALG1, AK2, FLVCR1, ERAP1, TRPA1, SVEP1, TNRC6B, ENPP1,
POLR2A, TEAD1, TNP2, DNAJB5, NUFIP2, VSIG1, ZEB1, ADAMTSL1, AHDC1, FOS, LHFPL2, ABCC1, DMD, SIGMAR1, LCE5A, HOXC8, SLA, YWHAE, BCL7A, SH2D4B, SEPTIN9, MAPK11, EPS15, NPEPPS, MCL1,
HFE, RAPGEFL1, CUL2, ALAD, PDS5A, STRN4, TET2, FBXO3, SHISA7, MAZ, ETV6, KPNA6, PYM1, TNPO3, FAM220A, SLC25A3, HDAC8, MATR3, YIPF5, AGPAT5, TM9SF4, HOXC5, DDX5, PRKAA1, SETD1A,
CCDC50, HDGF, ADAMTS2, SMG1, SLAIN2, HMOX1, COX11, MN1, SERP1, FHIP1A, STK40, GOLGB1, SEH1L, FOXD4, CSMD2, SGMS2, TBC1D25, MCMBP, HACD3, HPCAL4, KLHL28, CSNK1G1, KCNIP3, TENM4, ZNF207,
CNIH3, SP8, CPLX3, PRCD, NEDD4L, LIN7C, TMEM178B, IMPG2, ZBTB18, MRE11, CLIP4, MOSMO, NFYB, HMGCR, FOXD4L3, UNK, CBX6, CNNM4, ZFYVE27, SUFU, ZBTB3, HSPA9, USP14, LRRTM4, PDPN,
PI4KB, PDGFA, MNT, USP32, CSMD3, ACAN, SGIP1, CLCF1, PHACTR2, TIA1, USP6, SEC23B, LRRC19, LRRC15, ZSCAN30, PDE4D, MTPN, PPP4R1, TNFAIP3, KPNA3, HNRNPA3, GDAP2, PPARA, TRIM44, NRARP,
SDHC, LOC100130705, F5, GPBP1, ARMC8, ATG7, ZNF783, EFNA2, ASAP2, INPP5B, LIN28A, STK38L, NAPEPLD, HUNK, FNDC5, ENAH, FBXW2, USP12, REV1, STX3, GPX3, PLEKHO2, CBFA2T2, RBMS1, BLCAP,
HNMT, NOTCH2, RUNX3, MPDU1, CACUL1, LGI2, ARL4A, CLEC2L, GRSF1, GNS, HDGFL1, PDK3, ZNF609, MIEF1, APC, MYLK4, SLITRK4, SOX4, SLC30A7, CLDN11, LRRC41, PHRF1, RASGRF1, GLIPR2, RAB22A,
CRY2, NFIB, FRMPD4, TMOD2, PCDH19, ADCY6, PATL1, BTBD9, MARK2, RALGAPA2, TBC1D30, GOLGA7B, LCOR, DENND1A, ZEB2, TM9SF3, ADGRL1, SCAI, ZBTB40, XPO4, KLF13, GNA13, PHIP, SSR1, DSEL,
CNOT6L, PACSIN1, MAPK4, PDLIM2, CCDC9B, HIC2, ZBTB38, MRTFB, SOCS4, DAAM2, SLC7A14, RASAL2, ZNF280B, PTPN14, CDK6, TRIQK, NUAK1, GLG1, SNTB2, MED1, TET3, SLC24A4, SHB, NEURL1B, RLIM,
NDST1
